Organism: Caenorhabditis elegans
Source: WormBase phenotype annotations

Genes whose perturbation gives this phenotype (55):
- nlp-2 (Neuropeptide-Like Protein): (allele) WBPaper00043908
- flp-3 (TPLGTMRF-amide): (allele) WBPaper00043908
- snf-7 (Transporter): (allele) WBPaper00043908
- acr-19 (AcetylCholine Receptor): (allele) WBPaper00043908
- 21ur-14100 (ncRNA): (allele) WBPaper00043908
- ocr-4 (Ion transport domain-containing protein): (allele) WBPaper00043908
- ric-19 (Resistance to inhibitors of cholinesterase protein 19): (allele) WBPaper00043908
- unc-80 (Protein unc-80): (allele) WBPaper00043908
- dat-1 (Sodium-dependent dopamine transporter): (allele) WBPaper00043908
- W07E11.1 (glutamate synthase (NADH)): (allele) WBPaper00043908
- 21ur-8078 (ncRNA): (allele) WBPaper00043908
- tyra-2 (Tyramine receptor tyra-2): (allele) WBPaper00043908
- ZK1010.t1 (tRNA-Ser): (allele) WBPaper00043908
- flp-13 (SPSAVPLIRF-amide): (allele) WBPaper00043908
- unc-8 (Degenerin unc-8): (allele) WBPaper00043908
- sma-3 (Dwarfin sma-3): (allele) WBPaper00043908
- unc-98 (Zinc finger protein unc-98): (allele) WBPaper00043908
- 21ur-2262 (ncRNA): (allele) WBPaper00043908
- dnc-1 (Dynactin subunit 1;Dynein associated protein domain-containing protein): (allele) WBPaper00043908
- T19C4.5 (GLOBIN domain-containing protein): (allele) WBPaper00043908
- flp-10 (FMRF-Like Peptide): (allele) WBPaper00043908
- nlp-17 (Neuropeptide-Like Protein): (allele) WBPaper00043908
- daf-5 (Ski protein homolog): (allele) WBPaper00043908
- npr-20 (Thyrotropin-releasing hormone receptor): (allele) WBPaper00043908
- snf-4 (pseudo): (allele) WBPaper00043908
- snf-2 (Transporter): (allele) WBPaper00043908
- egl-37: (allele) WBPaper00043908
- gar-2 (G-protein coupled receptors family 1 profile domain-containing protein;Muscarinic acetylcholine receptor gar-2): (allele) WBPaper00043908
- ins-18 (INSulin related): (allele) WBPaper00043908
- tom-1 (Lethal giant larvae homologue 2 domain-containing protein;V-SNARE coiled-coil homology domain-containing protein): (allele) WBPaper00043908
- unc-31 (Calcium-dependent secretion activator): (allele) WBPaper00043908
- unc-108 (Ras-related protein Rab-2): (allele) WBPaper00043908
- flp-11 (SPLDEEDFAPESPLQ-amide): (allele) WBPaper00043908
- gpa-1 (Guanine nucleotide-binding protein alpha-1 subunit): (allele) WBPaper00043908
- egl-23 (Potassium channel domain-containing protein): (allele) WBPaper00043908
- flp-33 (FMRF-Like Peptide): (allele) WBPaper00043908
- ins-16 (INSulin related): (allele) WBPaper00043908
- 21ur-4260 (ncRNA): (allele) WBPaper00043908
- 21ur-4646 (ncRNA): (allele) WBPaper00043908
- lin-39 (Homeobox protein lin-39): (allele) WBPaper00043908
- T19C4.t1 (tRNA-Leu): (allele) WBPaper00043908
- dpy-20 (Protein dumpy-20): (allele) WBPaper00043908
- unc-40 (Netrin receptor unc-40): (allele) WBPaper00043908
- pkc-1 (Protein kinase C;Protein kinase C-like 1B): (allele) WBPaper00043908
- ser-7 (G-protein coupled receptors family 1 profile domain-containing protein): (allele) WBPaper00043908
- odr-3 (Guanine nucleotide-binding protein alpha-17 subunit): (allele) WBPaper00043908
- T19C4.19 (ncRNA): (allele) WBPaper00043908
- T01B6.1 (uncharacterized protein): (allele) WBPaper00043908
- T19C4.17 (ncRNA): (allele) WBPaper00043908
- M01A10.7 (ncRNA): (allele) WBPaper00043908
- unc-77 (Sodium leak channel NALCN): (allele) WBPaper00043908
- 21ur-5158 (ncRNA): (allele) WBPaper00043908
- T19C4.12 (ncRNA): (allele) WBPaper00043908
- flp-28 (FMRF-Like Peptide): (allele) WBPaper00043908
- 21ur-7268 (ncRNA): (allele) WBPaper00043908

Phenotype: tail bend angle decreased
Animals exhibit a decrease in the extent of the maximum flex of the most posterior portion of the animal compared to control animals.
Identifier: WBPhenotype:0002290
Parent terms: is a tail bend angle variant
